cellular response to alkaloid
Homo sapiens, Harmonizome dataset GO Biological Process Annotations 2015

Any process that results in a change in state or activity of a cell (in terms of movement, secretion, enzyme production, gene expression, etc.) as a result of an alkaloid stimulus. Alkaloids are a large group of nitrogenous substances found in naturally in plants, many of which have extracts that are pharmacologically active. (Gene Ontology, GO_0071312)

Link: http://amigo.geneontology.org/amigo/term/GO:0071312
Set type: biological process

Genes (32):
- DDC (dopa decarboxylase)
- EGR1 (early growth response 1)
- AIF1 (allograft inflammatory factor 1)
- CHEK1 (checkpoint kinase 1)
- NTRK1 (neurotrophic receptor tyrosine kinase 1)
- SLC34A1 (solute carrier family 34 member 1)
- TH (tyrosine hydroxylase)
- SPIDR (scaffold protein involved in DNA repair)
- CRH (corticotropin releasing hormone)
- GSTM2 (glutathione S-transferase mu 2)
- HTR1B (5-hydroxytryptamine receptor 1B)
- RAD51 (RAD51 recombinase)
- PPP1R9B (protein phosphatase 1 regulatory subunit 9B)
- MDM2 (MDM2 proto-oncogene)
- TRPV1 (transient receptor potential cation channel subfamily V member 1)
- CRHBP (corticotropin releasing hormone binding protein)
- BCL2L1 (BCL2 like 1)
- KCNJ11 (potassium inwardly rectifying channel subfamily J member 11)
- ICAM1 (intercellular adhesion molecule 1)
- RYR3 (ryanodine receptor 3)
- TNF (tumor necrosis factor)
- BLM (BLM RecQ like helicase)
- MSX1 (msh homeobox 1)
- STAR (steroidogenic acute regulatory protein)
- BAD (BCL2 associated agonist of cell death)
- RELA (RELA proto-oncogene, NF-kB subunit)
- OPRM1 (opioid receptor mu 1)
- RYR2 (ryanodine receptor 2)
- CASQ2 (calsequestrin 2)
- NFKB1 (nuclear factor kappa B subunit 1)
- RYR1 (ryanodine receptor 1)
- SLC8A1 (solute carrier family 8 member A1)
